Set: CHiP MYCN-18555785
Species: Mus musculus
Database: Enrichr library ESCAPE
Study: PMID:18555785
Set type: gene sets from embryonic stem cell studies: binding targets, perturbation responses, interactions and screen hits
Resource: http://www.maayanlab.net/ESCAPE/

Genes (2260):
1110004F10Rik, 1110038F14Rik, 1110059G10Rik, 1700037C18Rik, 1700067K01Rik, 1700088E04Rik, 1810009A15Rik, 1810030O07Rik, 1810055G02Rik, 2310033P09Rik, 2310057M21Rik, 2410002F23Rik, 3110048E14RIK, 40243, 40423, 40428, 40432, 40436, 4632404H12Rik, 4930447C04Rik, 4930550C14Rik, 4931406H21Rik, 6030443O07RIK, 6030458C11Rik, 6430706D22Rik,
6820408C15Rik, 9430015G10Rik, 9530068E07Rik, A430005L14Rik, AA415398, AA536717, AA881470, Aars1, AB112350, Abca1, Abca3, Abcb4, Abcc1, Abcc10, Abcd3, Abcf1, Abcf3, Abcg1, Abhd1, Abhd10, Abhd4, Acaa2, Acad10, Acad11, Acap3,
Aco2, Acot13, Acot7, Acox1, Acp5, Acrbp, Acsl1, Actr2, Adam17, Adar, Adgrv1, Adh5, Adipor1, Adissp, Adk, Adnp, Adprh, Adprs, Adrm1, ADSS, Afg2a, Agap1, Agap3, Agbl5, Agpat5,
Ahcyl2, Ahi1, AI118078, AI316807, AI450540, AI480653, AI481105, AI553587, AI597479, AI662250, Airim, AK122525, AK129128, AK3L1, Akap12, Akap19, Akap8l, Akap9, Akip1, Alad, Aldh18a1, Aldh1a2, Aldh3a2, Aldh6a1, Aldh7a1,
Alg1, Alg13, Alg5, Alg6, Alkbh5, Alyref, Alyref2, Amacr, Amdhd2, Amfr, Ammecr1l, Ampd2, Amt, Anapc10, Anapc7, Ankle2, Ankmy2, Ankra2, Ankrd11, Ankrd12, Ankrd17, Ankrd24, Ankrd37, Anks1, Ano6,
Anp32b, Anp32e, Anxa7, Ap1g1, Ap1g2, Ap2a2, Ap2m1, Ap3m1, Ap4b1, Ap4m1, Ap5s1, Ap5z1, Apba1, Apbb2, Apbb3, Apex1, Aph1c, Apip, Appl1, Arf6, Arglu1, Arhgdia, Arhgef17, Arhgef39, Arhgef7,
Arid1a, Arid4a, Arid4b, Ark2n, Arl2, Arl3, Arl6, Arl6ip1, Arl6ip6, Arpc1a, Arpc2, Arpc4, Arpc5l, Arrb2, Arrdc1, Asb7, Aspscr1, Ass1, Aste1, Asxl2, Atad1, Atf1, Atf2, Atf7, Atg4b,
Atg5, Atl1, Atl3, Atp11a, Atp5f1d, Atp5mc1, Atp5mg, Atp5mk, Atp6v0d1, Atp6v1a, Atp6v1d, Atp6v1g2, Atp6v1h, Atp7a, Atp7b, Atpaf2, Atpsckmt, Atrip, Atrnl1, Atxn2, Atxn3, Atxn7l1, AU040320, Aurka, Aurkaip1,
AV312086, Avpi1, AW060207, Azi2, Azin1, B3galnt2, B3GNT1, B3gnt7, B4galnt4, B4galt1, B4galt4, Bag4, Bag6, Bak1, Banp, Bbc3, BC004004, BC004044, BC005537, BC005624, BC006662, BC020077, BC021611, BC022593, BC022687,
BC023814, BC024479, BC025546, BC026585, BC026590, BC031781, BC038286, BC043098, BC046331, BC046404, BC049715, BC049762, BC050210, BC052040, BC057079, BC057893, BC060631, BC072620, BC088983, Bcap29, Bcat2, Bckdha, Bcl7c, Birc5, Bloc1s3,
Bnip1, Bod1l, Bola2, Boll, Bora, Bptf, Brap, Brca2, Brd1, Brd3, Brd4, Brd8, Brd9, Brme1, Brpf1, Brwd1, Bsg, Btaf1, Btbd1, Btbd10, Btbd9, Btg2, Btg3, Bud31, Bzw1,
C030006K11Rik, C230096C10RIK, C87436, Cacng3, Cacybp, Calm1, Calm2, Calm3, Camk2d, Camk2g, Camkmt, Caml, Caprin2, Capza2, Carm1, Carmil1, Catsper2, Cbfa2t2, Cbl, Cbr4, Cbx5, Cc2d1a, Ccar1, Ccdc124, Ccdc126,
Ccdc134, Ccdc137, Ccdc14, Ccdc171, Ccdc18, Ccdc47, Ccdc59, Ccdc88a, Ccdc88c, Ccna2, Ccnb1, Ccnc, Ccne1, Ccne2, Ccnf, Ccng1, Ccni, Ccnj, Ccnl2, Ccny, Ccpg1, Cct3, Cct6a, Cct8, Cd2ap,
Cd2bp2, Cdc123, Cdc14b, Cdc20, Cdc42bpb, Cdc42ep3, Cdc42se1, Cdc73, Cdh1, Cdip1, Cdipt, Cdk12, Cdk13, Cdk16, Cdk19, Cdk7, Cdk8, Cdk9, Cdkl3, Cdkn2aip, Cdpf1, Cdt1, Cdv3, Cenpl, Cenpm,
Cenpp, Cenpq, Cenpu, Cep57, Cep68, Cep76, Cep83, Cep85, Cep95, Cers5, Cetn3, Cetn4, Cfap184, Cfap210, Cfap300, Cfap52, Cfap68, Cfap74, Cfdp1, Chac1, Chaf1b, Chchd4, Chek2, Cherp, Chlsn,
Chmp2a, Chmp5, Chmp7, Chordc1, Chrna7, Chst12, Chsy1, Chtf8, Chtop, Chuk, Ciao2b, Ciapin1, Ciart, Cib1, Cip2a, Cipc, Cirsr, Cisd1, Cited2, Ciz1, Ckap4, Cks2, Clasp1, Clcn3, Clint1,
Clk2, Clk4, Cln3, Clns1a, Clock, Clpp, Clptm1l, Cltc, Clybl, Cmas, Cmc2, Cmtm4, Cnih4, Cnnm1, Cnot2, Cnot3, Cnot4, Cnot9, Cnppd1, Cnpy2, Cnr1, Cnst, Coa5, Coa8, Cog4,
Cog8, Coil, Commd10, Commd5, Commd9, Cope, Copg1, Coq4, Coq9, Coro2b, Cox15, Cox18, Cox20, Cox5a, Cpe, Cpxm1, Crat, Crebl2, Creld1, Crkl, Crtc1, Cry1, Cry2, Cryz, Csde1,
Cstf1, Cstf2, Ctbp2, Ctbs, Ctcf, Ctdp1, Ctnna3, Ctnnd1, Cul3, Cwf19l2, Cyb561, Cyb561a3, Cyb5b, Cyb5r2, Cyc1, Cyfip1, Ahrr, Cyp39a1, Cyp51, D16Ertd472e, D17H6S56E-5, D430041B17RIK, Daam1, Dars2, Daxx,
Dazap1, Dbi, Dbp, Dcaf11, Dcaf13, Dcaf17, Dcakd, Dcp1a, Dcun1d5, Ddah1, Ddb1, Ddit3, Ddx20, Ddx27, Ddx28, Ddx31, Ddx39b, Ddx3x, Ddx42, Ddx49, Ddx5, Ddx6, Deaf1, Dedd, Def6,
Dennd5b, Denr, Depdc1b, Derl2, Derl3, Desi1, Dgat2, Dgkz, Dhps, Dhrs1, Dhrs13, Dhx29, Dhx33, Dhx35, Dhx9, Diaph1, Dicer1, Dimt1, Disp3, Dlc1, Dlg1, Dlgap4, Dll4, Dmac2, Dmac2l,
Dna2, Dnaaf19, Dnaja3, Dnajb1, Dnajb11, Dnajb9, Dnajc1, Dnajc11, Dnajc16, Dnajc2, Dnttip2, Dohh, Dot1l, Dpagt1, Dph1, Dph5, Dph7, Dpp8, Dpp9, Dpy19l4, Dpysl2, Dr1, Drosha, Dsn1, Dstyk,
Dtx4, Dtymk, Dus1l, Dut, Dync2i2, Dynll1, Dynlt2b, Dyrk1b, Dyrk3, E2f1, E2f7, Ece2, Echdc1, Ect2, Edem2, Edrf1, Eef2k, Efhd2, Ehd1, Ehmt2, Eid1, Eid2, Eif1ad, Eif1b, Eif2b1,
Eif2b3, Eif2s1, Eif2s3x, Eif3a, Eif3b, Eif3d, Eif3k, Eif4a1, Eif4a2, Eif4g1, Eif4g2, Eif4h, Eif5, Eif5a, Eif5a2, Elf1, Elk4, Ell, Elovl4, Elovl6, Elp1, Elp2, Emc10, Emc4, Eme1,
Enah, Enc1, Endov, Enkur, Eno1, Eno3, Enoph1, Entpd4, Entpd6, Entr1, Entrep3, Ep300, Ephb3, Epm2aip1, Epop, Eprs1, Eps15l1, Ercc6, Ercc8, Erg28, Ergic3, Erh, Eri3, Erlin1, Ero1a,
Ero1b, Esf1, Espl1, Esrra, Esyt1, Esyt2, Etaa1, Etfa, Exoc8, Exosc4, Exosc8, Ext2, Ezh2, Ezr, Faap20, Fabp3, Fads2, Faf1, Fam117b, Fam133b, Fam162a, Fam184b, Fam216a, Fam32a, Fam3c,
Fam76b, Fam91a1, Fam98a, Farsa, Fastkd2, Fat1, Fbl, Fbln1, Fbxl18, Fbxl5, Fbxl9, Fbxo22, Fbxo30, Fbxo36, Fbxo45, Fbxo5, Fbxo8, Fbxw2, Fchsd2, Fdx1, Fdx2, Fen1, Ferry3, Fgd4, Fgfrl1,
Fignl1, Fip1l1, Fiz1, Fkbp2, Fkbp3, Fkbp5, Fkbp6, Fktn, Flcn, Fmnl3, Fn1, Fnbp4, Fndc3a, Fndc3b, Fosl2, Foxa3, Foxh1, Foxj3, Foxm1, Foxo1, Foxp4, Foxred2, Fra10ac1, Fth1, Ftl1,
Fto, Ftsj3, Fut8, Fxr1, Fyn, G3bp2, G3bp1, G6pc3, Gabarap, Gabpb1, Gabpb2, Gabra5, Gadd45g, Gadd45gip1, Galnt11, Gan, Ganab, Gba2, Gclc, Gclm, Gcn1, Gdap2, Gdpd1, Gdpgp1, Gen1, Gfm2,
Gfpt1, Gga3, Ggct, Ggnbp1, Ggnbp2, Ggps1, Gid4, Gin1, Gins2, Gipc1, Gjc1, Gk5, Glg1, Gli2, Glod4, Glrx2, Glrx3, Glrx5, Gls, Gls2, Glud1, Gm5113, Gm5447, Gm5464, Gm5475, Gmcl1,
Gmppb, Gnao1, Gnaz, Gnb1, Gnl2, Gnl3l, Gnpat, Gnpnat1, Gnptab, Golga1, Golga2, Golim4, Gosr1, Gosr2, Gpam, Gpbp1, Gpbp1l1, Gpc2, Gpd1l, Gpn3, Gpr176, Gpr180, Gpr19, Gps1, Gpt2,
Grcc10, Grk4, Grn, Grpel2, Gskip, Gtf2a1, Gtf2f2, Gtf2h1, Gtf2h3, Gtf2ird2, Gtf3c2, Gtf3c3, Gtf3c4, Gtf3c6, Gtpbp4, Gtpbp6, Guk1, Gys1, Gzf1, H2az1, H2bc6, H3f3a, Hacl2, Hagh, Hars1,
Hars2, Hat1, Haus1, Haus2, Haus8, Hbp1, Hcfc1, Hdac2, Hdac3, Hdgf, Hdhd2, Hdlbp, Heatr3, Helz, Herc2, Herc4, Herpud1, Herpud2, Hes1, Hfm1, Hhex, Hibadh, Hif1a, Hilpda, Hinfp,
Hip1, Hltf, Hmg20a, Hmgb2, Hmgcr, Hmox1, Hnrnpa3, Hnrnpc, Hnrnpdl, Hnrnph3, Hnrnpk, Hnrnpll, Hnrnpm, Hnrnpu, Hnrnpul1, Hnrnpul2, Hoga1, Hormad1, Hoxc13, Hps5, Hps6, Hras, Hs2st1, Hs6st1, Hsd17b11,
Hsf1, HSP110, Hsp90aa1, Hspa14, Hspa9, Hspbap1, Hspe1, Hyou1, Dap, Idi1, Idua, Ier5l, Ifnar1, Ifrd1, Ift140, Ift20, Ift25, Ift38, Ift54, Ift80, Igfbp2, Ighmbp2, Igsf9, Ikbip, Ilk,
Imp4, Impdh2, Ing5, Inhbe, Inpp5k, Rif1, Insr, Ints12, Ints15, Ints2, Ints3, Ints6, Ip6k1, Ipo13, Ipo7, Ipo8, Ippk, Iqcg, Iqck, Irak1bp1, Irf2bpl, Irf9, Irs2, Isca1, Iscu,
Isg20l2, Ist1, Itgb3bp, Itpr1, Itpr3, Itprid2, Ivns1abp, Jagn1, Jak2, Jam2, Jcad, Jmjd6, Jmy, Jrk, Junb, Kansl1, Kat5, Kat6a, Katnbl1, Kbtbd12, Kbtbd3, Kbtbd4, Kbtbd8, Kcmf1, Kcnma1,
Kctd20, Kctd5, Kctd9, Kdm1a, Kdm3a, Kdm4c, Kdsr, Keap1, Khdc4, Khdrbs1, Khk, Kif15, Kif18b, Kif20a, Kif2a, Kin, Kit, Klf15, Klf16, Klf9, Klhdc10, Klhdc4, Klhl12, Klhl7, Kmt2a,
Kmt5c, Kntc1, Kpna1, Kpna3, Kras, Ksr1, Lamc1, Lamtor1, Lamtor2, Lap3, Large1, Larp1b, Lcorl, Ldb1, Ldha, Ldhb, Lefty1, Lemd2, Lemd3, LENG4, Leng8, Letm1, Lfng, Lias, Lif,
Lig1, Lig3, Lims1, Lipe, Lmf1, Lmln, Lmnb1, Lnpep, LOC380728, LOC622404, Lrba, Sap25, Lrig3, Lrp6, Lrrc1, Lrrc14, Lrrc2, Lrrc40, Lrrc41, Lrrc42, Lrrc57, Lrrc58, Lrrc59, Lrrc8a, Lrrc8b,
Lrrc8d, Lrrfip1, Lrsam1, Lsg1, Lsm1, Lsm11, Lsm14a, Lsm2, Lsm3, Lsm7, Lsm8, Lypla1, Lyrm4, Lyst, Lzic, Maco1, Macrod1, Macrod2, Macroh2a1, Maf1, Mafg, Magi1, Bap1, Man1b1, Manea, Maneal,
Manf, Maoa, Map1lc3b, Map2k4, Map2k5, Map2k6, Map2k7, Map3k1, Map3k10, Map3k4, Map3k9, Map4k3, Map7, Mapk1, Mapk1ip1l, Mapk7, Mapk9, Mapkapk5, Mapt, Marf1, Mark2, Mars1, Mast1, Mat2a, Mat2b,
Matcap1, Matcap2, Matr3, Max, Mbd1, Mbd2, Mbd6, Mboat2, Mbtd1, Mbtps1, Mcfd2, Mcm3, Mcm3ap, Mcm4, Mcm8, Mcmbp, Mcoln1, Mcph1, Mcts2, Mdh1b, Me2, Med17, Med21, Med22, Med26,
Mef2a, Mef2d, Mepce, Metap1, Metap2, Mettl13, Mettl2, Mettl21a, Mettl3, Mettl4, Mettl6, Mfap3, Mfap3l, Mfsd11, Mfsd2b, Mgll, Mgme1, Mid1ip1, Miga2, Mims1, Mipep, Mitd1, Mix23, Mkrn1, Mks1,
Mlec, Mlf2, Mllt1, Mllt10, Mllt11, Mlxip, Mmaa, Mms19, Mnt, Mob1b, Mob4, Mocs2, Mgat1, Mgat2, Morc3, Morf4l2, Mpdu1, Mphosph10, Mre11a, Mrm2, Mrm3, Mrnip, Mroh8, Mrpl1, Mrpl12,
Mrpl13, Mrpl16, Mrpl18, Mrpl20, Mrpl21, Mrpl30, Mrpl32, Mrpl41, Mrpl43, Mrpl44, Mrpl45, Mrpl47, Mrpl49, Mrpl51, Mrpl52, Mrpl9, Mrps16, Mrps18a, Mrps18b, Mrps2, Mrps27, Mrps5, Mrps9, Msantd3, Msh2,
Msh6, Msi2, Msl1, Mt1, Mt3, Mtbp, Mtch2, Mtdh, Mterf3, Mtf2, Mtfr1, Mtg1, Mthfsd, Mtmr12, Mtmr4, Mtnap1, Mtor, Mtrfr, Mtrr, Mtss1, Mvd, Mxd3, Mxd4, Mybbp1a, Mycbp,
Mycl, Mycn, Myh10, Myl4, Myo9b, Mzt1, Naa15, Naa30, Naa38, Naa60, Nae1, Nanog, Nanos1, Napa, Napg, Narf, Nasp, Nat9, Ncan, Ncapd2, Ncapd3, Ncaph2, Ncbp2, Ncdn, Nceh1,
Nck1, Nckap1, Nckap5l, Ncoa1, Ncoa4, Ncoa5, Ncor1, Ndor1, Ndufa13, Ndufa7, Ndufab1, Ndufaf1, Ndufaf3, Ndufaf5, Ndufaf7, Ndufb11, Ndufb2, Ndufb5, Ndufs1, Ndufs7, Nectin1, Negr1, Neil2, Nek11, Nek2,
Nek4, Neurl1a, Nf2, Nfat5, Nfatc2, Nrf1, Nfe2l2, Nfkbil1, Nfs1, Nfxl1, Nhlrc2, Nid2, Nip7, Nipsnap1, Nipsnap3a, Nkain2, Nkiras1, Nme3, Nmnat1, Nmral1, Nmt2, Nnt, Noa1, Noc3l, Noc4l,
Nol11, Nol7, Nol8, Nop10, Nop16, Nop2, Nopchap1, Notch1, Notch2, Npat, Npepps, Nphp4, Npm1, Nppb, Npr1, Nptn, Nr1d1, Nr2c2ap, Nr2f6, Nradd, Nrbf2, Nrros, Nsa2, Nsd1, Nsd3,
Nsf, Nsl1, Nsun2, Nsun3, Nt5dc3, Ntan1, Ntpcr, Nucks1, Nucleolin, Nudcd2, Nudcd3, Nudt3, Nudt9, Nuf2, Nup133, Nup188, Nup210, Nup214, Nup50, Nup58, Nup62, Nup93, Nupr1, Nupr2, Lnpk,
Nutf2, Ociad1, Odad3, Odad4, Odc1, Odf2, ODZ3, Oga, Ogdhl, Ogg1, Ogt, Opa3, Orai1, Orc2, Orc6, Ormdl3, Osbpl1a, Osbpl8, Oser1, Osgep, Osgin2, Ostm1, Otub1, Oxnad1, Oxr1,
P2ry2, P3h4, P4ha2, P4hb, Pa2g4, Pabpc1, Paics, Pals1, Pals2, Pam, Papola, Pard6b, Parg, Park7, Parp1, Parp11, Parp12, Parp2, Parp3, Patz1, Paxip1, PB1, Pbld2, Pbx3, Pcbp1,
Pcdhga1, Pced1a, Pcgf6, Pck2, Pcmt1, Pcna, Pcnp, Pcnt, Pcnx4, Pdap1, Pde4a, Pde8a, Pdhb, Pdlim1, Pds5a, Pdxk, Pecr, Pelp1, Penk, Per1, Per2, Pes1, Pex39, Pfdn5, Pfn1,
Pfn4, Pgam1, Pgd, Pgghg, Pgm2l1, Pgp, Phactr4, Phaf1, Phb2, Phf12, Phf21a, Phf5a, Phf7, Phf8, Phkb, Phlda1, Phlda3, Phospho1, Phyh, Picalm, Pidd1, Pigg, Pigp, Pigv, Pigw,
Pih1d1, Pih1d2, Pik3c3, Pik3r2, Pim1, Pim3, Pimreg, Pinx1, Pip4p1, Pip4p2, Pisd, Pithd1, Pitpnb, Pitpnc1, Pitrm1, Pkm, Pla2g6, Pld3, Pld6, Plekha1, Plekha3, Plekhf2, Plekhg3, Plekhg4, Plekhj1,
Plin3, Plscr3, Plxnb1, Pms2, Pnpla6, Pnpla7, Pnrc2, Poglut1, Pola2, Poldip2, Pole, Polg2, Polh, Rpa2, Polr1e, Polr2a, Polr2b, Polr2d, Polr2i, Polr3a, Polr3b, Polr3e, Pom121, Pop1, Pop7,
Pot1a, Pou2f1, Pou3f1, Ppa1, Ppcs, Ppia, Ppif, Ppig, Ppil3, Ppil4, Ppm1g, Ppm1h, Ppm1l, Ppp1r10, Ppp1r12a, Ppp1r15a, Ppp1r15b, Ppp1r7, Ppp2cb, Ppp4c, Ppp4r3a, Ppp4r3b, Ppp6r1, Pradc1, Prdx2,
Prdx4, Prdx5, Prep, Prepl, Prim2, Prkab1, Prkaca, Prkar2a, Prkcsh, Prorsd1, Prpf3, Prpf31, Prpf38a, Prpf6, Prps1l3, Prr11, Prss50, Prune1, Psat1, Psen1, Psma2, Psma7, Psmb3, Psmb4, Psmc1,
Psmc2, Psmc5, Psmd5, Psme3, Psme4, Psmg1, Pspc1, Psph, Pstk, Ptbp1, Ptcd2, Ptcd3, Ptdss2, Ptges2, Ptma, Ptp4a1, Ptpn1, Ptprg, Ptprs, Pum2, Pura, Purb, Pus1, Pwwp3a, Pxk,
Pxylp1, Pycr1, Qrich1, Qtrt1, Qtrt2, RAB1, Rab10, Rab12, Rab21, Rab24, Rab30, Rab33b, Rab3il1, Rab5a, Rab5if, Rab7, Rab8a, Rab8b, Rabgap1, Rabggtb, Rabl3, Rac1, Rad1, Rad17, Rad18,
Rad23b, Rad51ap1, Rad51c, Raf1, Ralgds, Raly, Ran, Ranbp2, Ranbp9, Rap1gds1, Rarg, Rars2, Rasal2, Rasgef1c, Rassf1, Rbbp4, Rbbp6, Rbbp8, Rbks, Rbl1, Rbm19, Rbm4, Rbm48, Rbm4b, Rbm8a,
Rbmxl2, Rcbtb1, Rcc2, Rcor2, Rdx, Recql4, Reep3, Rela, Rell2, Rerg, Rev1, Rev3l, Rexo2, Rfc5, Rfng, Rfx1, Rfxank, Rgl1, Rgl2, Rgp1, Rhbdd3, Rhot1, Rhpn2, Ribc1, Ric1,
Ric8a, Rictor, Rida, Rimbp3, Ring1, Riok2, Riox2, Rnd2, Rnf113a1, Rnf115, Rnf121, Rnf126, Rnf13, Rnf130, Rnf139, Rnf145, Rnf149, Rnf166, Rnf167, Rnf17, Rnf185, Rnf20, Rnf227, Rnf24, Rnf32,
Rnf4, Rnft2, Rnmt, Rnpepl1, Ro60, Rom1, Romo1, Rpa1, Rpap1, Rpf2, Rpgrip1l, Rpl13a, Rpl14, Rpl19, Rpl3, Rpl34, Rpl35a, Rpl38, Rpl41, Rpl9, Rplp2, Rpp38, Rps11, Rps16, Rps20,
Rps21, Rps23rg1, Rps26, Rps28, Rps29, Rps4l, Rps4x, Rps6ka6, Rptor, Rragb, Rragc, Rrm1, Rrm2, Rrp9, Rtf2, Rtn4r, Rusc2, Ruvbl2, Rwdd1, Rxrb, Rybp, Ryr2, S100pbp, Sack1g, Sae1,
Safb2, Sap18, Sap30, Saraf, Sart3, Sash1, Sass6, Sat1, Sav1, Sbno1, Sc5d, Scaf11, Scaf4, Scamp5, Scand1, Scap, Scd2, Scrib, Sdc4, Sdf4, Sec11a, Sec24c, Sec31b, Sec61a1, Sec61b,
Secisbp2, Selenok, Selenot, Sema4g, Sema6a, Senp1, Senp3, Senp5, Sephs2, Serbp1, Serf2, Serp1, Sertad2, Sesn1, Set, Setd1a, Aig1, SFRS10, Sfswap, Sgo1, Sgo2a, Sgsm2, Sgta, Sgtb, Sh2b2,
Sh2b3, Sh3bp5l, Shc1, Shld2, Siah1a, Sil1, Siva1, Ska3, Skil, Slbp, Slc10a7, Slc12a8, Slc12a9, Slc15a4, Slc16a1, Slc16a13, Slc17a5, Slc17a9, Rfc1, Slc19a1, Slc1a4, Slc20a1, Slc25a1, Slc25a13, Slc25a16, Slc25a26,
Slc25a27, Slc25a28, Slc25a3, Slc25a32, Slc25a39, Slc25a40, Slc26a2, Slc27a3, Slc2a6, Slc30a1, Slc30a6, Slc30a7, Slc31a2, Slc33a1, Slc35b1, Slc35e1, Slc35e3, Slc38a12, Slc39a13, Slc39a6, Slc44a1, Slc49a4, Slc66a1, Slc75a1, Slc7a5,
Slc7a6os, Slc7a7, Slc9d1, Slirp, Sltm, Slx1b, Slx4ip, Slx9, Smad3, Smad7, Smap1, Smarca4, Smarcad1, Smarcd1, Smc1a, Smc3, Smc4, Smcr8, Smg1, Smg5, Smg8, Smim15, Smndc1, Smurf2, Smyd4,
Snai1, Snai2, Snai3, Snapc4, Snapc5, Snd1, Snn, Snrnp48, Snrpa1, Snrpg, Sntb2, Snx17, Snx18, Snx5, Snx8, Socs2, Socs3, Socs4, Socs5, Sod1, Sorl1, Sos1, Sox2, Sp1, Sp4,
Spag5, Spast, Spata1, Spats2, Spesp1, Spin1, Spop, Sppl2b, Spred1, Spred2, Spring1, Sptan1, Sptbn1, Srd5a3, Add1, Srfbp1, Srgap2, Srm, Srp19, Srprb, Srrm1, Srrm2, Srrm3, Srrt, Srsf1,
Srsf10, Srsf2, Srsf3, Ss18, Ssr1, Ssr4, Ssrp1, St13, St3gal1, Stag1, Stag3, Stam, Stam2, Stard6, Stat3, Stil, Stim2, Stk10, Stk16, Stk31, Stk40, Stmn1, Stt3a, Stx12, Stx16,
Stx4a, Stxbp4, Suds3, Sugp2, Sumf1, Sumo2, Sumo3, Sun2, Supt3, Supv3l1, Surf1, Surf6, Susd6, Suz12, Svil, Swi5, Swt1, Syf2, Syncrip, Synj2, Synrg, Sypl1, Sypl2, Syt5, Tacc1,
Tada3, Taf12, Taf15, Taf5, Taf5l, Taf8, Taf9, Tamalin, Tanc1, Taok1, Tapt1, Tas1r1, Tatdn2, Tax1bp3, Tbc1d1, Tbc1d10b, Tbc1d17, Tbc1d2, Tbc1d22a, Tbc1d24, Tbc1d25, Tbc1d7, Tbcb, Tbcc, Tbcel,
Tbck, Tbk1, Tbl1x, Tbl2, Tbp, Tbrg4, Tcea2, Tcf15, Tcf25, Tcl1, Tcp1, Tcp11, Tdp2, Tdrd1, Tdrd12, Tdrd3, Tecpr2, Tef, Tepsin, Tert, Tet2, Tex22, Tfb1m, Tfpt, Tfrc,
Tgif2, Thap11, Thap2, Them4, Thoc1, Thop1, Thumpd3, Tia1, Tigd5, Timm10, Timm23, Timm44, Timm8a1, Timm9, Tle6, Tlk1, Tm9sf2, Tm9sf3, Tma16, Tmc6, Tmco1, Tmed2, Tmem107, Tmem131l, Tmem132a,
Tmem167, Tmem167b, Tmem169, Tmem179b, Tmem198, Tmem203, Tmem230, Tmem234, Tmem41b, Tmem42, Tmem43, Tmem44, Tmem65, Tmem97, Tmub1, Tmx1, Tnfaip1, Tnfaip3, Tnfaip8l1, Tnk2, Tnpo3, Tom1l1, Tomm20, Tomm34, Tomm40,
Tomm7, Top1, Top2a, Top6bl, Topors, Tor1aip2, Tpd52l2, Tpp2, Tpr, Tpx2, Traf7, Tram1, Trappc1, Trappc10, Trappc13, Trappc2b, Trappc5, Triap1, Trim2, Trim23, Trim25, Trim26, Trim59, Trip12, Trip6,
Trir, Trmo, Trmt2a, Trmt61a, Trp53bp2, Trp53inp1, Trpc4ap, Trpm7, Tsacc, Tsc1, Tsen34, Tsn, Tssk6, Ttc13, Ttc14, Ttc19, Ttc21a, Ttc21b, Ttc34, Ttc4, Ttll12, Ttpal, Tuba1b, Tubd1, Tubgcp4,
Tubgcp5, Tufm, Twnk, Txlna, Txndc11, Txndc17, Txndc9, Txnrd1, Txnrd2, Tyms, U2af1, U2surp, Uba1, Uba5, Ubac2, Ubald2, Ubb, Ubc, Ube2b, Ube2c, Ube2d2a, Ube2d3, Ube2e3, Ube2i, Ube2n,
Ube2q1, Ube2q2, Ube2s, Ube3a, Ube3b, Ubfd1, Uba52, Ubl3, Ubl4a, Ubl7, Ubn2, Ubqln4, Ubr5, Ubtd1, Ubtd2, Ubxn2a, Ubxn6, Ubxn8, Uchl3, Uchl5, Uckl1, Ufsp2, Ugp2, Ugt8a, Uhrf2,
Ulk2, Unc45a, Uqcrh, Use1, Uso1, Usp1, Usp10, Usp12, Usp15, Usp16, Usp28, Usp4, Usp42, Usp6nl, Uspl1, Utp3, Utp4, Vac14, Vapa, Vcf1, Vcpkmt, Vdac1, Vdac2, Vmp1, Vps18,
Vps26b, Vps33b, Vps36, Vps52, Vps54, Vrk3, Vwa2, Wac, Wapl, Washc2, Washc4, Wdfy1, Wdhd1, Wdr27, Wdr4, Wdr53, Wdr59, Wdr6, Wdr70, Wdr77, Wfs1, Wipf1, Wipf2, Wipi1, Wipi2,
Wnt9a, Wtap, Wwp1, Wwp2, Xbp1, Xkr5, Xkr8, Xpc, Xpnpep1, Xpnpep3, Xpo4, Xpo5, Xpo6, Xpot, Xrcc4, Xrcc5, Xrn2, Xtbd1, Yars1, Ybx1, Yes1, Yif1a, Yipf3, Ylpm1, Ypel1,
Yrdc, Ywhae, Yy1, Zbed3, Zbed4, Zbtb1, Zbtb12, Zbtb25, Zbtb26, Zbtb37, Zbtb40, Zbtb44, Zbtb49, Zbtb6, Zbtb8os, Zbtb9, Zc3h11a, Zc3h13, Zc3h14, Zc3h8, Zcchc7, Zdhhc12, Zdhhc16, Zdhhc21, Zdhhc23,
Zdhhc3, Zdhhc5, Zfand3, Zfc3h1, Zfp110, Zfp143, Zfp148, Zfp189, Zfp202, Zfp207, Zfp213, Zfp27, Zfp277, Zfp280d, Zfp286, Zfp296, Zfp3, Zfp319, Zfp365, Zfp36l2, Zfp382, Zfp41, Zfp451, Zfp518a, Zfp523,
Zfp524, Zfp553, Zfp57, Zfp62, Zfp64, Zfp655, Zfp661, Zfp704, Zfp706, Zfp750, Zfp768, Zfp771, Zfp777, Zfp819, Zfp90, Zfp94, Zfp946, Zfr, Zfr2, Zfyve16, Zkscan17, Zkscan2, Zmat5, Zmym6, Zmynd19,
Znrf2, Zpbp2, Zswim5, Zwilch, Zzef1, Zzz3
